Set: ST8SIA6
Species: Homo sapiens
Database: Harmonizome dataset Pathway Commons Protein-Protein Interactions
Description: ST8 alpha-N-acetyl-neuraminide alpha-2,8-sialyltransferase 6. Sialic acid is a key determinate of oligosaccharide structures involved in cell-cell communication, cell-substrate interaction, adhesion, and protein targeting. ST8SIA6 belongs to a family of sialyltransferases (EC 2.4.99.8) that synthesize sialylglycoconjugates (Takashima et al., 2002 [PubMed 11980897]).[supplied by OMIM, Mar 2008] (NCBI Entrez Gene Database, 338596)
Link: http://www.ncbi.nlm.nih.gov/gene/338596
Set type: interacting protein
Association: protein-protein associations from low-throughput or high-throughput protein-protein interaction data
Measurement: association by data aggregation

Genes (1):
- UBC (ubiquitin C)
